rno-miR-23a
Rattus norvegicus, miRecords validated targets

Validated targets (2):
- Septin3: PMID 18258830
- Trim63 (tripartite motif containing 63): PMID 19574461
